Organism: Canis lupus familiaris
Source: Gene Ontology annotations
Aspect: molecular function
Evidence codes: IBA biological aspect of ancestor; IEA electronic annotation

Genes annotated directly (1):
- PGD: enables, IEA; IBA

GO term: phosphogluconate dehydrogenase (decarboxylating) activity
Catalysis of the reaction: 6-phospho-D-gluconate + NADP+ = D-ribulose 5-phosphate + CO2 + NADPH + H+.
Identifier: GO:0004616
Parent terms: is a oxidoreductase activity, acting on the CH-OH group of donors, NAD or NADP as acceptor
